Set: GOBP_REGULATION_OF_CYCLIN_DEPENDENT_PROTEIN_SERINE_THREONINE_KINASE_ACTIVITY
Species: Mus musculus
Database: MSigDB 2026.2.Mm, GO biological process
Description: regulation of cyclin-dependent protein serine/threonine kinase activity
Exact source: GO:0000079

Members (27):
Cdc6 Casp3 Spdye4a Apc Cdk5rap2 Stil Kat2b Tfap4 Cdkn1b Wee2 Psmd10 Ccny Pim1 Bccip Fbxo7 Cdkn1a Blm Men1 Spdya Cdk5rap1 Cdkn2c Inca1 Cdkn2a Lats1 Sfn
Cdk5rap3 Lats2
